# cysteamine dioxygenase activity (GO:0047800)

Organism: Mus musculus
Source: miEAA, GO Annotations indirect mature

microRNAs (34):
- mmu-miR-511-3p
- mmu-miR-466c-3p
- mmu-miR-212-3p
- mmu-miR-466e-3p
- mmu-miR-1b-5p
- mmu-miR-466k
- mmu-miR-669m-3p
- mmu-miR-466o-3p
- mmu-miR-466d-3p
- mmu-miR-335-5p
- mmu-miR-466a-3p
- mmu-miR-466m-3p
- mmu-miR-466a-5p
- mmu-miR-466l-5p
- mmu-miR-494-3p
- mmu-miR-466n-3p
- mmu-miR-1187
- mmu-miR-664-3p
- mmu-miR-466d-5p
- mmu-miR-297b-3p
- mmu-miR-467g
- mmu-miR-1912-3p
- mmu-miR-466b-3p
- mmu-miR-1198-5p
- mmu-miR-466p-5p
- mmu-miR-693-5p
- mmu-miR-466e-5p
- mmu-miR-495-3p
- mmu-miR-742-3p
- mmu-miR-669f-3p
- mmu-miR-466p-3p
- mmu-miR-1192
- mmu-miR-466i-5p
- mmu-miR-132-3p
